Organism: Homo sapiens
Source: ChEA3 tissue library, lymphatic
Content: genes co-expressed with the factor in samples of this tissue

Co-expressed genes (300):
MYPN, OR7A5, C13orf42, CTSL, NFAT5, CTA-276O3.4, IGKV3D-7, RP11-1113L8.6, AC131263.1, RPL21P123, TNFAIP6, EREG, RP11-201O14.2, HIVEP2, GLIS3, IL1RN, ERO1A, STC1, TIAM2, PLAUR, AGO2, IL1B, ADAMTS9, RP11-109N23.5, MTRNR2L5,
OTUD4, MTRNR2L7, BACH1, CTB-20D2.1, FABP7, RP11-712B9.6, RP11-603J24.9, PHLPP2, AKR1B10P2, IGKV3-20, AC005086.1, RP11-253I19.4, RP3-453I5.2, SEC24A, AC004824.1, AC004824.2, RP3-425C14.6, COX7CP1, ABCB11, HK2, PHACTR2P1, MTRNR2L10, MTRNR2L2, IGKJ1, IL2RA,
OPRM1, RP11-662B19.1, RP11-478C6.4, CD44, NAV1, NFKB1, DNAJC19P5, RP11-62J1.3, RP11-576N17.3, IGHV6-1, SPRY4, AC107081.1, RP13-130D24.1, IGHJ3, FTH1P8, SRGAP1, TPM4P1, AC073072.1, TPP1, RP11-231P20.6, PATL1, AC007347.1, DPF1, RP11-182I10.1, SIPA1L1,
DUXAP7, RPL13P6, NAF1, CFL1P1, CD55, MCHR2, ZNF571, OVCH1, CTTNBP2NL, PCDHGB9P, GABRB2, AP001052.1, NYAP2, MXD1, MTCO2P2, MTRNR2L6, BAZ1A, AC073657.1, CXCL5, CHMP1B2P, CTC-454I21.3, SRARP, ZEB1, AL132640.1, AC011742.3,
MTRNR2L11, CLIP1, ABCA1, IGKJ2, C16orf95, SERPINB8, RPL23AP55, TNFSF15, FHAD1, DCUN1D2, MMP19, AL353662.1, IGKV1-6, RPS17P5, RP11-792A8.3, CXCL1, IQCF3, EIF2AK3, NECTIN4-AS1, AP000936.1, NDE1, HECW1, GJB2, IFITM4P, RP11-766H1.1,
NAP1L6P, CTD-2568A17.1, RP11-302M6.4, CTC-435M10.3, RP11-531F16.3, EBAG9P1, PKNOX1, LRRC37A5P, TRAJ35, REDIC1, IL1A, AL022397.1, TMED11P, AC004953.1, RP11-46H11.2, RP11-616K22.1, HSD3BP4, ANKRD42, ARID5B, AC025335.1, HMGB1P20, STK4, SLC31A1, SERPINB2, SESN3,
TXNL4B, HEATR6, MYADM, FBXW10B, SHC4, SLC41A2, FTLP6, FARP2, LMBR1, KRT8P46, SPOPL, PRDM2, AC008522.1, RP1-27O5.3, RUBCN, ATP13A3, RP11-113K21.1, RP11-308D16.2, CCL22, SAMD8, LHFPL2, MTRNR2L8, DCAKD, CLMP, ZBTB21,
CTD-2083E4.5, AC074338.4, TCP11L1, CFAP206, MGAT4EP, B4GALT1, IDS, EIF2B2, PZP2P, RP11-266I3.1, RP1-128O3.5, MTATP8P2, AMD1P3, RP11-330L19.2, RP11-333E13.2, UBE3D, PABPC1P1, SLC12A6, TACR1, BOLA2P2, TMEM210, KLHL8, RP11-364B6.2, DHX57, AC079781.7,
RPL13P4, GTF2IP7, CTC-359D24.3, SPATA1, TMF1, EMC1, TEX26, CCR7, RNF111, RP11-170N16.2, PIWIL3, ZNF747, AL590762.11, MOCS3, ANKRD40, ADGRE2, PPIEL, GJB7, MAP2K1, AC010522.1, RPL23AP51, RP11-14I17.1, RAD51AP1P1, PLEKHA1, RPL21P136,
RP11-668G10.2, TRPV3, TDRD6, MTCO3P23, LYPD5, AL365202.1, RP11-465B22.3, CLLU1, LDHA, AC090154.1, WI2-1896O14.1, SPEN, IGKV3D-20, NDUFB4P3, RP11-330M2.3, RP11-167N24.3, KCTD21, REL, TET2, GJD4, FEM1C, RPL7P17, RP1-223H12.5, CSNK1A1P3, NONOP2,
ZNF267, ATCAY, IGKV7-3, CYP2B7P, AC008914.1, AC010733.5, IGHJ4, GPR3, RLF, RP13-198D9.4, GAPDHP59, TMOD3, RP5-1063M23.3, SLC35F4, AL645728.1, MARK2P9, HLA-U, FBXO28, ATG9B, BLTP3B, AGFG1, RP11-568G11.5, RP11-849H4.2, PRDM4, RP11-769N21.2,
KRT8P23, MAS1, RP11-382D8.3, TNIP3, SNRPCP4, SNRPGP4, SRSF12, RP11-101B14.1, IGBP1P1, VN1R65P, RP11-101B14.4, IGKJ4, RP4-800M22.2, FMO8P, MTND5P25, HOXB7, RP11-17P16.2, KLF17, RP11-173A6.2, RP11-1060J15.3, RP11-269G24.7, OR8S1, RP11-365D9.1, PPFIA1, AC125238.2

Transcription factor: HIF1A (hypoxia inducible factor 1 subunit alpha)
